Organism: Homo sapiens
Source: DSigDB
Evidence: PubChem bioassay activity

Targets (3):
- DRD2 (dopamine receptor D2)
- PSIP1 (PC4 and SRSF1 interacting protein 1)
- EHMT2 (euchromatic histone lysine methyltransferase 2): Potency 7.0795 uM; Potency 12.5893 uM

Compound: captopril
